Compound: flurbiprofen
Species: Homo sapiens
Database: DSigDB
Evidence: approved drug, ChEMBL activity

Targets (2):
- PTGS2 (prostaglandin-endoperoxide synthase 2)
- TARDBP (TAR DNA binding protein): Potency 15848.9 nM
